Organism: Bos taurus
Source: Gene Ontology annotations
Aspect: biological process
Evidence codes: IEA electronic annotation

Genes annotated directly (1):
- ANGPTL4 (angiopoietin like 4): involved in, IEA

Further genes annotated to more specific terms (1):
LPCAT3

GO term: regulation of triglyceride transport
Any process that modulates the frequency, rate or extent of triglyceride transport.
Identifier: GO:1905883
Synonyms: regulation of triacylglycerol transport
Parent terms: is a regulation of acylglycerol transport
Regulates: regulates triglyceride transport
Child terms with annotated genes: positive regulation of triglyceride transport (1)
